Gene set: schistosomulum
Species: Homo sapiens
Database: Harmonizome dataset TISSUES Text-mining Tissue Protein Expression Evidence Scores
Description: The immature form of a parasitic schistosome after it has entered the blood vessels of its host. (BRENDA Tissue and Enzyme Source Ontology, BTO_0002743)
Set type: tissue
Association: protein-tissue associations from automated text-mining of biomedical literature
Measurement: association by text-mining

Genes (163):
CDC42SE1, SENP7, EPX, WNT4, NBPF10, RNASE3, SERPINB8, SEPTIN10, UCHL5, PSMA5, XPOT, PSMD14, UBA2, FCER2, TSPAN2, RGPD1, LPO, SAE1, SNRPD2, SUMO1, IFT57, SMPD2, TAGLN, CH25H, CD55,
STOML2, TPI1, TXNDC9, XPO5, EIF5, CD79A, PTPN9, MST1R, LMAN1, IFNG, PA2G4, PCYT1B, LATS1, FKBP7, FKBP9, FKBP6, CD4, FKBP3, THBS3, CTSB, CD59, PDCD10, SRI, RBBP4, CAT,
CR1, CTSS, SENP1, FKBP10, ACHE, CHN2, UCHL3, KPNA2, DTYMK, SEPTIN7, GPLD1, CTSL, MAF, FKBP2, GUSB, PSMD4, ALPG, RANBP2, ALPL, EPS8, ALPP, IL2, SIRT5, SIRT7, SIRT4,
SOD2, PPIB, GAPDH, YWHAE, THY1, ALB, PGK1, MIR31, LIM2, DNAJC5, SIRT6, SUMO2, GYPE, PCYT1A, LGMN, H4C14, H4C15, H4C11, H4C9, H4C1, H4C2, H4C5, H4C3, H4C6, H4C4,
H4C12, H4C8, H4C13, H4C16, HMGB2, FUT4, PIGA, PBK, ZFYVE9, PGAM2, CTRL, KLK8, NAGA, PGAM1, HSPA4, FUT3, PSAP, ACOX1, BPGM, GSTM2, PPP3R1, FTL, SIRT3, MVP, CSNK2A1,
PAOX, ITGAM, FTH1, RIPK4, FCGR3A, SEPTIN5, PRDX2, PAM, CFLAR, PYCR1, PTMS, FEN1, SIRT2, FKBP5, VCP, GPANK1, HSPG2, SHMT1, CENPV, FZD1, MYL12A, BBOX1, PRDX1, PIWIL1, CST4,
PFKM, EPGN, YME1L1, RIPK1, FES, LAP3, FKBP4, XPO1, EEF1A1P6, ICAM1, HSPA9, RNASE2, C1QBP
